Organism: Vibrio natriegens ATCC 14048
Source: iModulonDB, dataset precise104
Method: independent component analysis of an RNA expression compendium
Expression variance explained: 0.97%

Member genes:
- PN96_RS05380: sigma-54-dependent Fis family transcriptional regulator [Transcription]
- PN96_RS05575: amino acid ABC transporter ATP-binding protein [Amino acid transport and metabolism]
- PN96_RS05585: amino acid ABC transporter permease [Inorganic ion transport and metabolism]
- PN96_RS05590: amino acid ABC transporter substrate-binding protein [Amino acid transport and metabolism]
- ugpC (PN96_RS09130): sn-glycerol-3-phosphate ABC transporter ATP-binding protein UgpC [Inorganic ion transport and metabolism]
- PN96_RS09135: carbohydrate ABC transporter permease [Inorganic ion transport and metabolism]
- PN96_RS09140: sugar ABC transporter permease [Inorganic ion transport and metabolism]
- PN96_RS09145: ABC transporter substrate-binding protein [Carbohydrate transport and metabolism]
- PN96_RS13430: LysR family transcriptional regulator [Transcription]
- PN96_RS13435: hypothetical protein
- PN96_RS15720: ferredoxin--NADP reductase [Energy production and conversion]
- PN96_RS15725: acyl-CoA thioesterase [Function unknown]
- hutH (PN96_RS17865): histidine ammonia-lyase [Amino acid transport and metabolism]
- hxpB (PN96_RS17910): hexitol phosphatase HxpB [Function unknown]
- PN96_RS17920: beta-glucoside-specific PTS transporter subunit IIABC [Carbohydrate transport and metabolism]
- PN96_RS18580: LysR family transcriptional regulator [Transcription]
- PN96_RS18900: TRAP transporter substrate-binding protein [Carbohydrate transport and metabolism]
- PN96_RS20280: cache domain-containing protein [Signal transduction mechanisms]
- PN96_RS20285: response regulator transcription factor [Transcription]
- PN96_RS20290: LysR family transcriptional regulator [Transcription]
- PN96_RS21015: outer membrane protein transport protein [Lipid transport and metabolism]
- PN96_RS21475: sigma-54-dependent Fis family transcriptional regulator [Transcription]
- galK (PN96_RS22435): galactokinase [Nucleotide transport and metabolism]
- galT (PN96_RS22440): UDP-glucose--hexose-1-phosphate uridylyltransferase [Coenzyme transport and metabolism]
- galE (PN96_RS22445): UDP-glucose 4-epimerase GalE [Cell wall/membrane/envelope biogenesis]
- PN96_RS22520: TRAP transporter small permease [Secondary metabolites biosynthesis, transport, and catabolism]
- PN96_RS22690: GlxA family transcriptional regulator [Transcription]
- alr (PN96_RS23260): alanine racemase [Cell wall/membrane/envelope biogenesis]

iModulon: GalR iModulon
Regulator: GalR
Function: D-galactose utilization 
Category: Carbon source utilization
Overlap with the known regulon: precision 11%, recall 60%
